Organism: Danio rerio
Source: Alliance of Genome Resources disease annotations
Evidence codes: IEA electronic annotation

Associated genes (1):
- tubg1 (tubulin, gamma 1): implicated via orthology, IEA based on TUB4 (Sce), TUBG1 (Hsa), Tubg1 (Mmu)

Disease: complex cortical dysplasia with other brain malformations 4
A complex cortical dysplasia with other brain malformations that has material basis in autosomal dominant inheritance of heterozygous mutation in the tubulin gamma 1 gene on chromosome 17q21.
Identifier: DOID:0090138
Synonyms: CDCBM4
Parent terms: is a autosomal dominant disease; is a complex cortical dysplasia with other brain malformations
